GO term: nitrate transmembrane transport
Species: Candida albicans SC5314
Database: Gene Ontology annotations
Description: The directed movement of nitrate into, out of or within a cell, or between cells, by means of some agent such as a transporter or pore.
Identifier: GO:0015706
Parent terms: is a transmembrane transport; is a nitrate import
Aspect: biological process
Evidence codes: IBA biological aspect of ancestor

Genes annotated directly (1):
- CAALFM_C700310CA (uncharacterized protein): involved in, IBA
